Organism: Homo sapiens
Source: Harmonizome dataset CCLE Cell Line Gene CNV Profiles
Set type: cell line
Association: gene-cell line associations by copy number variation of gene across cell lines
Measurement: copy number variation by microarray

High copy number (15):
NBAS, DDX1, RAF1, CAMTA1, MYCNOS, MYCN, ITIH2, KIN, ATP5F1C, TAF3, GATA3-AS1, GATA3, BCAS1, NF1P2, THOC3

Low copy number (760):
SPTBN1 RTN4RL2 BCAP29 DARS2 LINC00861 PID1 EPC1 ELP4 PRKACB LOC642236 HMCN1 CNOT1 SPAG17 DAPK1 ELAVL2 DENND2B SIGLEC5 VSTM1 MIR371B MIR371A MIR373 MIR372 TFPT PRPF31 LENG1
CNOT3 TMEM86B PPP6R1 HSPBP1 BRSK1 TSEN34 LILRB1 LILRA1 LILRA2 LILRP2 LAIR2 KIR3DX1 LAIR1 MIR516B1 MIR517C MIR518A2 MIR522 MIR519A1 MIR527 MIR520H MIR516A1 MIR521-1 MIR518E LILRB5 LILRA4
CDC42EP5 LENG9 TTYH1 LENG8 PTPRH DOCK1 TRPM1 TARM1 SBK3 SSC5D SBK2 ZNF628 ZNF784 NAT14 ISOC2 SHISA7 ZNF865 ZNF524 ZNF579 FIZ1 COX6B2 TMEM190 KMT5C IL11 GARIN5B
NCR1 FCAR ADCY8 EPS8L1 PPP1R12C CACNG6 MYADM NLRP12 NDUFA3 OSCAR HNRNPA1P10 TMC4 MBOAT7 TMEM150B MIR515-1 MIR515-2 MIR519E MIR520E MIR520C MIR519C MIR526A1 MIR518F MIR524 MIR523 MIR526B
MIR1283-1 MIR525 MIR520B MIR517A MIR521-2 MIR518C MIR519D MIR520A MIR518B MIR520F MIR518D MIR519B MIR518A1 MIR1283-2 MIR516B2 MIR526A2 MIR516A2 MIR519A2 LILRB2 MIR512-2 MIR1323 MIR512-1 MIR498 MIR4752 DNAAF3
SYT5 LILRA5 KIR2DL3 UBE2S EPN1 CCDC106 ZNF580 ZNF581 RPL28 TMEM238 PTOV1 MIR4749 MIR4751 TNNI3 ST6GALNAC3 LILRB4 MIR517B MIR520G MIR520D ERG DPRX PTOV1-AS1 DKFZP434J0226 IGFL2 ADM5
CPT1C MIR5088 PRMT1 IRF3 BCL2L12 SCAF1 RCN3 PRRG2 NOSIP RRAS PRR12 MIR4750 TBC1D17 U2AF2 NLRP9 SIGLEC16 NLRP7 CACNG8 MIR935 CACNG7 FUZ MED25 SNORD33 RPL13A SNORD34
RPS11 SNORD35B MIR150 SNORD32A SNORD35A FCGRT ZNF813 NLRP4 FLT3LG ALDH16A1 PIH1D1 IGFL1 IGFL3 IGFL4 TSKS AP2A1 DKKL1 AKT1S1 GFY PTH2 SLC17A7 TMEM160 STRN4 FKRP MIR320E
SLC1A5 PNKP GP6 TNNT1 ZC3H4 SAE1 SYMPK NANOS2 TPM3P9 FOXA3 IRF2BP1 RPS9 MYPOP LOC284379 CD37 TEAD2 NOVA2 NLRP13 ZNF808 MEIS3 VN1R4 BIRC8 FAM90A27P ZNF845 PNMA8B
PNMA8A CCDC61 PGLYRP1 MIR769 SIGLEC11 KASH5 LRRC4B ASPDH JOSD2 SYT3 SPIB NR1H2 EMC10 GARIN5A POLD1 NAPSA NAPSB KCNC3 MYH14 SNAR-E NPAS1 ARHGAP35 PTGIR GNG8 DACT3
DACT3-AS1 PRKD2 AP2S1 IZUMO2 SNAR-B1 SNAR-B2 SNAR-D ZNF473 MIR3190 MIR3191 BBC3 INAFM1 MIR4324 ZNF331 SLC6A16 NAPA-AS1 KPTN NAPA ZNF137P ZNF701 SLC8A2 ZNF534 ZNF600 ZNF611 SELENOW
TPRX1 ZNF321P ZNF320 SNORD23 NOP53 ZNF347 VN1R2 SMIM17 ZNF470 ZNF71 PPP5D1P CCDC8 RASIP1 MAMSTR FUT1 IZUMO1 FGF21 KIR3DL3 KCNJ14 CYTH2 ZNF610 MIR643 ZNF528 ZNF880 EMP3
TMEM143 ODAD1 ZNF114 MYBPC2 CARD8-AS1 CLEC11A PPP2R1A ZNF836 ZNF616 GALP ATF5 ZNF541 CCDC9 GPR32 SNORD88C ZNF761 NLRP5 ZNF765 NLRP8 C5AR1 C5AR2 ZNF665 ZNF677 ERVV-1 ZNF835
PPP5C ZFP28 ERVV-2 NTN5 DBP CA11 RPL18 SPHK2 LMTK3 CABP5 PLA2G4C HSD17B14 BCAT2 SYNGR4 KDELR1 ZNF766 ZNF480 C19orf81 SHANK1 EHD2 HAS1 MIRLET7E MIR125A MIR99B SPACA6
FPR1 ZSCAN5B FPR2 ZNF787 ZNF444 ZSCAN5A BICRA SNORD88A SNORD88B C19orf48P ACP4 KLK3 ZNF614 ZNF432 ZNF350 ZNF613 ZNF615 CRX ZNF578 ZNF702P ZNF816 ZNF816-ZNF321P ZNF160 ZNF415 ZNF582-DT
ZNF583 ZNF471 ZNF667-AS1 HIF3A SACK1E SPACA4 ZNF175 LINC01530 CEACAM18 SIGLEC8 SIGLEC6 PLEKHA4 PPP1R15A CGB7 SNRNP70 SNAR-G2 SNAR-G1 LIN7B CGB8 CGB2 CGB1 CGB5 NTF4 KCNA7 RUVBL2
CGB3 LHB C19orf73 TULP2 SIGLEC9 SIGLEC7 ELSPBP1 ZNF542P ZNF649 ZNF473CR RDH13 SIGLEC17P SIGLECL1 IGLON5 CD33 LIM2 ETFB NKG7 CLDND2 C19orf84 VSIG10L KLK5 KLK10 KLK11 KLK14
KLK8 KLK9 KLK12 KLK13 CTU1 LOC100129083 SIGLEC10 KLKP1 KLK4 TMEM277P KLK1 ZIM2 PEG3 PEG3-AS1 MIMT1 SULT2A1 CARD8 LINC01550 CALM3 DHX34 ZNF132 ZNF525 ZNF667 FTL GYS1
SULT2B1 DHDH SNAR-F ZNF577 FOXM1 KLK7 KLK6 SNAR-C4 SNAR-C3 TRPM4 BSPH1 HRC GRWD1 NUCB1 FPR3 KIR2DL1 AURKC ZNF805 ZNF460 ZNF749 VN1R1 ZNF17 LINC02914 ZNF468 ZNF83
BAX PPFIA3 GRIN2D ZNF841 VRK1 VRK3 MIR4754 A1BG ZNF497 A1BG-AS1 ZNF837 PRKCG DUXA ZIM3 ZNF264 ZNF547 ZNF304 TRAPPC2B ZNF543 ZNF548 ZNF772 TDP1 ZNF582 ZSCAN22 SIGLEC12
ZIK1 ZNF416 ZNF530 ZNF134 ZNF586 FKBP1AP1 ZNF776 ZNF550 ZNF549 ZNF256 RPS5 CALM1 LOC646862 ZNF584 LMTK2 USP29 PSMC1 ZNF8 RFPL4A ZNF211 ZNF773 ZSCAN4 ZNF671 MIR216B MIR217
MIR216A GPR68 ZNF274 NLRP11 SPAG16 LOC100129345 NRDE2 TC2N CATSPERB ZNF544 ZNF154 ZNF551 ZNF587 ZNF552 C19orf18 ZSCAN1 LOC100128398 ZNF28 DGLUCY SNORA11B PPP4R3A NDUFB1 ATXN3 CPSF2 LINC00642
ZNF587B ZNF419 ZNF418 GOLGA5 ZNF606 EFEMP1 LIG1 TRIP11 ZNF814 ZNF417 COX8C MOAP1 LYSET GON7 UBR7 CHGA ITPK1-AS1 ZNF324B KCNK13 ZNF135 ZNF446 ZNF329 SLC27A5 IFI27L2 ZSCAN18
KIR3DL2 BTBD7 LGMN SNAR-A1 SNAR-A12 SNAR-C5 SNAR-C2 SNAR-C1 SNAR-A13 SNAR-A2 GSKIP PPP4R4 SERPINA10 ATG2B NCOA7 IFI27 IFI27L1 ZNF324 FANCL FAM181A FAM181A-AS1 CCDC197 TCL1A TCL6 TCL1B
TRMT61A CKB BAG5 SERPINA12 SERPINA13P SERPINA4 SERPINA5 COA8 SERPINA11 SERPINA9 EFCAB11 SNORA28 EIF5 SYNE3 SCARNA13 SNHG10 GLRX5 PAPOLA AK7 RPS6KA5 ANKRD9 MIR4309 ZFYVE21 KLC1 XRCC3
RD3L C14orf180 TMEM179 DICER1 MIR3173 DDX24 OTUB2 SERPINA1 FUT2BP LINC00605 TNFAIP2 FBLN5 CEBPZOS SULT6B1 CEBPZ SLC24A4 ATP5MJ SERPINA3 QPCT MOK CINP ZNF839 PPP1R13B-DT NUP62 IL4I1
SERPINA6 PPP1R13B MIR4710 INF2 VESTAR ZBTB42 AKT1 SIVA1 ADSS1 PPP2R5C LOC100288911 TDRD9 CCDC85A FEZ2 EXOC3L4 LINC00239 DIO3OS MIR1247 DIO3 PRKD3 GPATCH11 VRK2 EIF2AK2 ZBTB45 MARK3
TMEM121 GSC PRIMA1 WDR20 HSP90AA1 TECPR2 TEDC1 CRIP1 CRIP2 KIF26A ASPG MIR203A MIR203B MTA1 TEX22 CEP170B AHNAK2 PLD4 GPR132 CDCA4 KLK2 NDUFAF7 DICER1-AS1 KIR2DL4 BTBD6
PACS2 MIR873 RCOR1 MIR876 RPL23AP7 SLC25A47 EML1 SNORD113-1 MEG8 SNORD113-2 MIR136 SNORD114-4 MIR2392 SNORD114-2 SNORD114-3 SNORD113-9 MIR127 UNC79 SNORD114-1 SNORD114-6 SNORD114-5 MIR337 SNORD113-6 RTL1 SNORD113-7
MIR493 SNORD113-5 SNORD113-4 MIR431 MIR432 MIR433 MIR665 NUDT14 DLK1 JAG2 CLBA1 GCFC2 PRKG1 C14orf132 HHIPL1 VIT AMN FUT2 STRN SLC25A29 MIR345 BRF1 BEGAIN MIR380 SNORD114-27
MIR379 MIR411 MIR299 SNORD114-29 SNORD114-30 SNORD114-31 SNORD114-28 WARS1 DEGS2 EVL

Gene list: SKNDZ
Neuroblastoma cell line derived in 1978 from a bone marrow metastasis from a 2 years old caucasian female child with poorly differentiated embryonal neuroblastoma. (BRENDA Tissue and Enzyme Source Ontology, BTO_0004217)
